Organism: Homo sapiens
Source: Enrichr library Rummagene transcription factors
Set type: gene sets mined from supplementary tables of open-access papers
Resource: https://rummagene.com/

Genes (700):
ABCA13, ABCA4, ABCB4, ABCC10, ABCC5, ABI2, ABR, ABTB3, ACACA, ACOT7, ACTA2, ACTN4, ADAM32, ADAM9, ADAMTS12, ADCY2, ADCY5, ADCY9, ADK, ADRA1D, ADTRP, AFF3, AGBL4, AGK, AGO1,
AHI1, AHRR, AKAP13, ANKHD1, ANKHD1-EIF4EBP3, ANKRD11, ANKRD12, ANKRD13C, ANO1, ANO4, APBA2, APLNR, ARHGAP10, ARHGAP20, ARHGAP32, ARHGAP42, ARHGEF12, ARHGEF37, ARID1A, ARID1B, ARL8B, ARMC9, ARNT2, ARPP21, ARSA,
ARSG, ASAP1, ASB18, ASIC2, ASPA, ATAD5, ATF6, ATF7IP2, ATP10D, ATP11B, ATP13A5, ATXN7L1, AXIN1, AZIN1, BANK1, BAX, BBS5, BBS7, BCAR3, BCAS3, BHLHE40, BICDL1, BMP6, BNIPL, BOD1,
BOD1L2, BRWD1, BSND, BSPRY, BTBD9, BTRC, C2CD4A, CAAP1, CABIN1, CACNA1D, CACNA2D4, CADPS, CALCOCO2, CALN1, CAMK2D, CAP2, CARM1, CBFA2T2, CCDC158, CCDC178, CCDC3, CCDC32, CCDC7, CCDC91, CCDC93,
CCNA2, CCND1, CCNE1, CD163, CDC16, CDC27, CDC42, CDC73, CDH18, CDH4, CDH6, CDH8, CDIN1, CDK5RAP2, CDKN2A, CDYL2, CECR2, CELA3A, CELA3B, CELSR1, CENPC, CENPF, CEP192, CERS3, CFAP46,
CFAP97, CHAMP1, CHD9, CHRNA6, CHST11, CIBAR1, CLASP2, CLEC2L, CLIC4, CLOCK, CLPTM1L, CLSTN2, CLVS1, CLYBL, CMSS1, CNBD2, CNTN4, CNTN5, CNTN6, CNTNAP2, CNTNAP4, COG5, COL15A1, COL20A1, COL23A1,
COL4A1, COL5A1, COL6A3, COPS3, COX7A2, COX7A2P2, CPS1, CROCC, CSMD3, CTBP2, CTNND2, CUEDC1, CWC22, CX3CR1, CXCR4, CYP2S1, CYP4F11, CYP4F12, CYP4F2, CYTH1, DAPK1, DCDC2C, DCLK1, DCT, DDX19A,
DDX6, DEFA5, DEFB4A, DEFB4B, DENND1A, DHRS7C, DHX32, DIAPH1, DIS3L2, DKK4, DLG2, DMRT1, DNAAF4, DNAI1, DNM3, DOCK4, DOCK9, DPP10, DTD1, DUS2, DUSP22, EBF1, EBF4, ECPAS, EDF1,
EDIL3, EEF2K, EEPD1, EFCAB5, EFR3A, EIF4A3, ELAVL2, ELOVL6, ELP2, EMC7, EMILIN2, ENG, EPB41L2, EPN2, EPS8, ERBB4, ERI3, ERN1, ESRRG, ETV2, EXOC4, EXOC6, EYA4, FAM114A1, FAM13B,
FAM168A, FARS2, FAT3, FBXO15, FCHO1, FCHO2, FDPS, FGF4, FGGY, FHIT, FN1, FNDC11, FOCAD, FRAS1, FREM1, FRRS1, FST, FSTL4, FTO, FXYD1, FYB1, FYCO1, G6PC1, GALNT10, GALNT7,
GANC, GCSH, GGACT, GGH, GGNBP2, GGT1, GGT2P, GGT3P, GGTLC1, GGTLC2, GGTLC3, GLIS3, GLP2R, GMDS, GNAT1, GOLGA7, GPAT4, GPC5, GPC6, GPHN, GPX5, GRAP, GRAPL, GRID2, GRIK2,
GRIN2A, GRM5, GRM7, GSAP, GSG1L, GSK3A, GSK3B, HCN1, HCRTR2, HDDC2, HELZ, HERC2, HFM1, HIGD1A, HMG20B, HMGA2, HORMAD2, HPSE2, HS3ST2, IDH3A, IFT140, IFT80, IGF2R, IGFN1, IGHMBP2,
IGSF11, IL1R1, ILRUN, INO80D, INPP4B, INTS4, INVS, IPCEF1, IPO11, IQCJ-SCHIP1, IQSEC3, IQUB, IRF2, ITGAM, JAKMIP1, JAZF1, JPH1, KALRN, KANSL3, KAT6B, KCNH5, KCNJ6, KCNN3, KDELR2, KDM4C,
KDM8, KIAA1671, KIF3B, KLC3, KLHDC1, KMT2B, KPNA1, KSR1, KTN1, KYNU, L3MBTL4, LAMA3, LAMA5, LEKR1, LETM2, LHPP, LIMK1, LINGO1, LINGO2, LMAN1, LMF1, LMLN, LOXHD1, LPP, LRATD1,
LRP1B, LRP2, LRPPRC, LRRC28, LRRC4C, LRRFIP1, LRSAM1, LSM14A, LSM8, LSS, LTO1, LYN, LYPD6B, MACF1, MAP2K3, MAP3K13, MAP4K4, MAPK9, MAT2B, MATCAP2, MB, MB21D2, MBTD1, ME1, MED9,
METAP1D, MGAT4A, MGME1, MIER1, MLIP, MMP16, MNAT1, MOB2, MON2, MOSPD3, MRGPRD, MROH2A, MRPL1, MRPL20, MS4A13, MSRB3, MTERF3, MTG2, MUC4, MX1, MX2, MYO16, MYO1D, MYOCD, NACC2,
NBEA, NCAM2, NECAB1, NELL1, NIPBL, NKAIN2, NLRC5, NLRP5, NOL9, NOP58, NOTCH2, NPHS1, NPR2, NR3C2, NRDC, NRG3, NRXN1, NRXN3, NSD3, NSMCE2, NTM, NTN1, NUB1, NUBPL, NUCLEOLIN,
NUP205, NXN, ODAD2, OR4F16, OR4F17, OR4F21, OR4F29, OR4F3, OR4F4, OR4F5, OSCP1, OSTM1, OSTN, P4HB, PABPC1, PABPC3, PACS1, PADI3, PAK5, PALM, PALM2AKAP2, PAN3, PAPPA2, PARD3B, PARP12,
PARP8, PATE1, PATZ1, PAXBP1, PCDH9, PCLO, PCSK6, PDE11A, PDE1C, PDE7A, PDGFRA, PDZRN4, PEMT, PEPD, PHKB, PIGL, PIK3C2G, PIK3CG, PIP4K2C, PLAA, PLEKHO2, PLIN4, PLPP1, PLXDC1, PLXNB2,
POR, PPFIA1, PPIL6, PPP2R5C, PRDM6, PREX2, PRIM2, PRKAA2, PRKACA, PRKCE, PRKCG, PRKDC, PRPSAP2, PTH2R, PTPRD, PTPRG, PTPRT, PUS1, RAB11FIP4, RAD51B, RAI1, RALGAPA2, RALY, RAPGEF1, RAPGEF6,
RASA3, RBFOX2, RBFOX3, RBPJL, RCAN2, RCC1L, RCSD1, RGS13, RICTOR, RIMBP2, RNF10, RNF2, RNF212, RNF220, RNF44, RNPS1, ROBO2, ROR1, RP1, RPN1, RPS6KA5, RSRC1, RUFY1, RWDD4, SAFB,
SAR1A, SASH1, SCFD2, SEC14L1, SEL1L3, SENP5, SF3B1, SFPQ, SGO2, SH2B3, SH2D4A, SHANK2, SHISA6, SHISA9, SHROOM3, SIDT1, SIM1, SIRAL2, SLBP, SLC10A1, SLC12A3, SLC12A7, SLC1A7, SLC25A18, SLC25A21,
SLC26A3, SLC27A5, SLC35F1, SLC6A12, SLC6A6, SLC71A2, SLC9A3, SLC9A4, SLCO3A1, SLCO5A1, SLMAP, SMAD9, SMARCA5, SMARCC1, SMYD3, SND1, SNTG1, SNTG2, SNX27, SORCS1, SORCS2, SORCS3, SORL1, SOX5, SP3,
SPART, SPATS2L, SPECC1, SPEF2, SPRED2, SRCAP, SRGAP2, SRMS, ST18, ST3GAL4, STAR, STARD13, STAT1, STK10, STK32A, STN1, STYK1, SUDS3, SUGCT, SULT2B1, SVEP1, SWAP70, SWSAP1, SWT1, SYN3,
SYNDIG1, SYPL1, TAFA5, TANC1, TBC1D13, TBC1D2B, TBC1D5, TBXAS1, TCERG1, TCF7L1, TENM4, TERT, TEX14, TFDP2, TGS1, THNSL2, THSD7A, TLCD3A, TMEFF2, TMEM217, TMEM217B, TMEM278, TNFRSF19, TNFRSF9, TNNT3,
TNP1, TOX, TP53, TPCN2, TPTE, TPTE2, TRAPPC9, TRERF1, TRIM2, TRIO, TRIP13, TRPM1, TSGA10IP, TTYH3, TUSC3, TVP23B, TVP23C, TVP23C-CDRT4, TXLNB, UBE2H, UBE3A, UBE4B, UBLCP1, ULK2, ULK4,
UNC13B, UNC45B, UNC5A, UNC5D, USH2A, USP1, VEGFC, VGLL4, VIPR2, VIRMA, VPS50, VPS72, VWA3B, VXN, WASF2, WASH2P, WASH3P, WASH4P, WASH6P, WASHC1, WDR45B, WDR49, WDR64, WWOX, WWP2,
XPO6, XYLT1, YEATS4, ZBTB32, ZBTB38, ZC3H11A, ZC3H11B, ZC3H12D, ZCCHC14, ZCCHC24, ZDHHC11, ZDHHC11B, ZFPM2, ZGPAT, ZHX2, ZMAT4, ZNF212, ZNF423, ZNF605, ZNF704, ZNF729, ZNF740, ZNF830, ZNF880, ZSWIM6

Gene list: PMC5059470-ncomms12992-s6.xlsx-CRS-NOCRS-Supplementary Data 5 Integration Frequency In Cirrhotic CRS And Non-Cirrhotic no-CRS Tumor Samples TWIST1
Study: PMC5059470
